Relations of Homo sapiens DPH5 in MSigDB transcription factor motif sets, through Pathway Commons

DPH5 has its expression controlled by GATA2; HNF1A; HOXA5; LEF1; POU2F1.